Organism: Homo sapiens
Source: Enrichr library BioPlex 2017
Set type: proteins that physically interact with the named protein or belong to its complex
Resource: http://bioplex.hms.harvard.edu/

Genes (12):
ATMIN, DIDO1, EIF4E2, EWSR1, PPP1R10, PRRC2A, SAFB, SAFB2, SF1, SFSWAP, TJP2, ZC3H4

Gene set: CAPN13
